dGTPase activity
Mus musculus, Gene Ontology annotations

Catalysis of the reaction: dGTP + H2O = 2'-deoxyguanosine + 2 H+ + triphosphate.

Identifier: GO:0008832
Synonyms: deoxyguanosinetriphosphate triphosphohydrolase activity
Parent terms: is a triphosphoric monoester hydrolase activity
Aspect: molecular function
Evidence codes: EXP inferred from experiment; IBA biological aspect of ancestor; IDA direct assay; IEA electronic annotation; ISO sequence orthology

Genes annotated directly (1):
- Samhd1 (SAM domain and HD domain, 1): enables, IDA PMID:29379009; EXP PMID:31548683; IBA; IEA; 1 more
